GO term: photoreceptor connecting cilium
Species: Rattus norvegicus
Database: Gene Ontology annotations
Description: The portion of the photoreceptor cell cilium linking the photoreceptor inner and outer segments. It's considered to be equivalent to the ciliary transition zone.
Identifier: GO:0032391
Parent terms: is a ciliary transition zone; part of photoreceptor cell cilium
Child terms with annotated genes: photoreceptor proximal connecting cilium (1); photoreceptor distal connecting cilium (7)
Aspect: cellular component
Evidence codes: IBA biological aspect of ancestor; IDA direct assay; IEA electronic annotation; ISO sequence orthology; ISS sequence or structural similarity

Genes annotated directly (10):
- Rp1l1 (RP1 like 1): is active in, IBA | located in, IEA; ISO
- Arl3 (ARF like GTPase 3): located in, ISS; ISO
- Rp1 (RP1, axonemal microtubule associated): is active in, IBA | located in, IEA; ISO
- Whrn (whirlin): located in, IDA PMID:16434480; IEA; ISO
- Ush2a (usherin): located in, IDA PMID:16434480; IEA; ISO
- Spata7 (spermatogenesis associated 7): located in, ISS; ISO
- Fam161a (FAM161 centrosomal protein A): is active in, IBA | located in, IDA PMID:22940612; ISO
- Rpgrip1l (Rpgrip1-like): located in, IDA PMID:17558407
- Tsga10ip (testis specific 10 interacting protein): is active in, IBA
- Lca5 (lebercilin LCA5): located in, IDA PMID:17546029; IEA; ISO

Genes annotated directly: located in, IEA; ISO (15):
Ttc8 Nphp4 Ift140 Wdr19 Kifap3 Cfap410 Topors Gnat1 Iqcb1 Ift57 Ift20 Sptbn5 Ush1g Tbcc Bbs4

Genes annotated directly: located in, ISO (20):
Adgrv1, Septin2, Mak, Kiaa1549, Ift88, Rab37, Kif3a, Ift122, Cetn2, Rpgrip1, Ift52, Rpgr, Myo7a, Cep290, Cetn1, Tmem237, Alpk1, Cetn3, Kif17, Nphp1

Further genes annotated to more specific terms (1):
Ahi1
